Pathway: Integrin signalling pathway
Species: Mus musculus
Database: PANTHER Pathway, Enrichment Map gene sets
Identifier: P00034
Note: members projected from human orthologs

Genes (159):
Col9a1 Ntn4 Rhoc Col4a6 Col4a3 Arpc2 Col4a1 Col10a1 Ptk2b Col4a5 Pik3r2 Map2k4 Dmbt1 Mapk10 Itga9 Rnd2 Col5a3 Col3a1 Flnb Dnajc27 Crkl Dock1 Pik3cb Rap2b Parvb
Lamb2 Map2k1 Itga8 Itgb8 Col6a3 Map3k5 Lamb3 Pik3cd Arf1 Col5a1 Pxn Lama4 Lama5 Lamb1 Col4a2 Arpc5l Rap2a Itgb2 Rapgef1 Rac2 Actn2 Col9a2 Ilk Shc1 Pik3r1
Itga10 Map2k2 Col27a1 Arhgap10 Lamc3 Rac1 Itgae Rras Itga4 Mapk13 Itgb6 Lamc2 Rap1a Itgbl1 Arpc1a Itgad Map3k2 Itgax Vcl Rnd3 Itgam Pik3c3 Itgb7 Asap1 Araf
Ptpn12 Rhob Itgb5 Col8a1 Rap1b Elmo1 Itga7 Hras Arl1 Tln1 Rnd1 Pik3c2a Col2a1 Src Nras Arhgap26 Col5a2 Mapk6 Raf1 Col12a1 Rhoa Lama2 Itga6 Col4a4 Sos1
Col8a2 Rap2c Itgb1 Mapk8 Actg1 Col13a1 Actn1 Col14a1 Bcar1 Actn4 Itgal Pik3ca Parva Fyn Flna Map3k4 Itgb4 Lama3 Vasp Col16a1 Col9a3 Mapk9 Fn1 Elmo2 Actb
Arf6 Crk Itga11 Itga2 Sos2 Arpc1b Itga1 Itga5 Lims2 Col20a1 Col6a1 Col11a2 Col15a1 Col1a2 Actbl2 Csk Lama1 Itgav Col11a1 Cav1 Ptk2 Pik3c2b Itga2b Arpc5 Col17a1
Map3k3 Col6a2 Arfgap1 Lamc1 Arpc3 Braf Itga3 Mapk3 Map2k3
